larval midgut alkaline region
Drosophila melanogaster, Alliance of Genome Resources curated wild-type expression

Posterior part of the larval posterior midgut, pH9.5.

Identifier: FBbt:00047113
Parent terms: is a gut section; part of embryonic/larval posterior midgut

Genes expressed here (3):
- Tk (Tachykinin): (third instar larval stage, immunohistochemistry) PMID:19319573
- AstA (Allatostatin A): (third instar larval stage, immunohistochemistry) PMID:19319573
- Dh31 (Diuretic hormone 31): (third instar larval stage, immunohistochemistry) PMID:19319573
